Disease: osteomalacia
Species: Drosophila melanogaster
Database: Alliance of Genome Resources disease annotations
Description: A bone remodeling disease that has material basis in a vitamin D deficiency which results in softening located in bone.
Identifier: DOID:10573
Synonyms: adult rickets
Parent terms: is a bone remodeling disease; is a rickets
Evidence codes: IEA electronic annotation

Associated genes (12):
- Alp1 (Alkaline phosphatase 1): implicated via orthology, IEA based on PHO8 (Sce)
- Alp10 (Alkaline phosphatase 10): implicated via orthology, IEA based on PHO8 (Sce)
- Alp11 (Alkaline phosphatase 11): implicated via orthology, IEA based on PHO8 (Sce)
- Alp12 (Alkaline phosphatase 12): implicated via orthology, IEA based on PHO8 (Sce)
- Alp2 (Alkaline phosphatase 2): implicated via orthology, IEA based on PHO8 (Sce)
- Alp4 (Alkaline phosphatase 4): implicated via orthology, IEA based on PHO8 (Sce)
- Alp5 (Alkaline phosphatase 5): implicated via orthology, IEA based on PHO8 (Sce)
- Alp6 (Alkaline phosphatase 6): implicated via orthology, IEA based on PHO8 (Sce)
- Alp7 (Alkaline phosphatase 7): implicated via orthology, IEA based on PHO8 (Sce)
- Alp8 (Alkaline phosphatase 8): implicated via orthology, IEA based on PHO8 (Sce)
- Alp9 (Alkaline phosphatase 9): implicated via orthology, IEA based on PHO8 (Sce)
- phu (phurba tashi): implicated via orthology, IEA based on PHO8 (Sce)
